# ATRNL1

Organism: Homo sapiens
Source: miEAA, miRTarBase mature

microRNAs (13):
- hsa-miR-548as-3p
- hsa-miR-3163
- hsa-miR-4282
- hsa-miR-548bb-3p
- hsa-miR-6771-3p
- hsa-miR-192-5p
- hsa-miR-379-3p
- hsa-miR-548h-3p
- hsa-miR-577
- hsa-miR-3613-3p
- hsa-miR-548z
- hsa-miR-548ac
- hsa-miR-548d-3p
